# MP_ABNORMAL_TENDON_PHYSIOLOGY

Organism: Mus musculus
Source: MSigDB 2026.2.Mm, Mammalian Phenotype Ontology

any functional anomaly of the fibrous bands or cords of connective tissue at the ends of muscle fibers that attach muscles to bones and other structures

Members (6):
Col14a1, Col1a1, Col1a2, Comp, Fmod, Scx

Exact source: MP:0030802
